# PMC7426400-Data Sheet 1.docx-9-ARID3A ARID3A

Organism: Homo sapiens
Source: Enrichr library Rummagene transcription factors
Set type: gene sets mined from supplementary tables of open-access papers
Resource: https://rummagene.com/

Genes (10):
GATA2, ZBTB7A, E2F6, SMARCA4, TBP, JUN, SRF, CEBPD, NRF1, EZH2

Study: PMC7426400
